# cell body rind of adult lobula plate

Organism: Drosophila melanogaster
Source: Alliance of Genome Resources curated wild-type expression

Region of the adult brain cell body rind that overlies the lobula plate.

Genes expressed here (3):
- ct (cut): (adult stage, immunohistochemistry) PMID:8330519
- elav (embryonic lethal abnormal vision): (pharate adult stage P9, immunohistochemistry) PMID:1716300
- nAChRbeta1 (nicotinic Acetylcholine Receptor beta1): (adult stage, RNA in situ) PMID:2832736

Identifier: FBbt:00001948
Synonyms: cortex of lobula plate; lobula plate cortex; rLOP
Parent terms: is a cell body rind region; part of cell body rind of adult optic lobe
